Organism: Homo sapiens
Source: Harmonizome dataset COSMIC Cell Line Gene Mutation Profiles
Set type: cell line
Association: gene-cell line associations by mutation of gene in cell line
Measurement: gene mutation by data aggregation

Genes (533):
CD300LF, POLN, MVD, MTARC2, ADAM18, CAND2, UBE4B, SLX4, PCSK2, COL11A1, AP1G2, BSN, SYNE2, USP24, OSBPL5, ACTL9, NSUN3, HTR7, PTPRB, FHIP2B, ALX3, NUP98, MUC16, XDH, GPR50,
GFAP, FAT2, NAPSA, LHX4, PRKAR1B, CACNA2D1, UGT2B4, SCN7A, VWA3B, OPLAH, CCDC66, SLC17A3, MKNK2, HAUS6, UGT2A1, BIRC7, ZC3H7B, CCND1, EXO1, SHC1, SLC9B1, ALAD, STRA6, PKNOX1, ARSD,
MTHFD2, TSC22D1, FARP1, BSG, TMEM97, MACF1, PHF3, PPP2R1A, SLC28A1, LRRC69, SORL1, USP31, ARHGAP32, TPX2, FZD4, ALPL, NDUFA13, USP45, RBFOX1, NFIA, FCHSD1, TGM3, ZNF101, FRMD7, EFCAB6,
PALD1, PLEKHM2, PCOLCE2, TRH, ITPR2, PCNX3, LTBP1, PLEKHF1, ATR, SMG7, ABTB3, CACNA2D4, PTRH1, PTCH1, ALG12, CMA1, ZXDC, YY1, COL4A6, GSTM5, NUP88, OSBPL1A, EPB41L4A, OXR1, CCNI,
COL20A1, JAK1, CD36, TES, ANKRD36, JUP, CEP350, ZBED2, PRDM1, TRMU, SLC15A5, ADAMTSL2, PSAP, LRRC20, ZNF84, KRCC1, FTH1P19, PPP1R7, NUTM2B, SCRN3, TBL1XR1, MAPK9, ABCC1, DVL3, PASK,
NR2F6, HSPA6, PCBP4, GZF1, RYR3, SIKE1, EXOC8, APCDD1, WWOX, COL5A3, KDR, ATF4, IL21R, HHLA1, ADGRV1, POGZ, FLNC, C1QB, PADI1, PTPRU, CBLL2, ZNF479, PCDHGA1, DHX16, KIR3DL2,
ARL13B, WRN, NUMA1, TMEM143, SKOR1, NFRKB, GTPBP4, EIF2B3, LIMCH1, PNKP, CAMK2B, ACAN, RPA1, RFX5, GBP6, TPST2, MEMO1P1, ARSJ, THAP1, ZC2HC1C, LILRA5, COL5A1, NIPAL3, PACRGL, PMF1,
ITGB8, LCTL, CCDC14, CCZ1, OC90, ADARB2, OR2T27, PALS1, ABCC6, CLDN6, DOCK9, MTA1, GALNT12, PRAMEF1, SSX7, ZNF280D, TRAPPC8, CDON, ADAMTS14, NBPF10, DYTN, ENTREP1, CNOT4, HTR1B, EYA1,
STAM2, CREB3L4, GIPR, HTRA1, DLC1, ADAMTS18, MAP4K3, TDRD12, TCF3, FAM86B1, EP300, MICU3, FANCD2, MKKS, FBN3, IFT81, ZNF549, LIPT1, CNTRL, PDS5B, DAPK1, GIT1, HECW2, ADGRG7, COL7A1,
WHRN, LAMB2, ARID3A, SLC6A18, KRTAP1-4, HYOU1, STK24, RAPGEFL1, CYFIP1, GABRR1, NUP214, TMTC2, HMGCR, ABCC2, IQCE, ANKRD26, FANCA, SIN3B, PTPN18, PDGFRL, RIPOR1, ZNF471, KRTAP10-4, CTAGE9, SNRNP70,
PDE6A, CFAP65, GPR155, SACS, PSD3, ULK4, LOXHD1, LY6G6E, WWC2, ZNF343, TRIM65, MFAP5, MRPL44, HYDIN, TNN, SEMA7A, RYR1, AEN, S1PR2, ZFHX3, GNL1, SPTBN4, SIPA1L1, IL36R, PARPBP,
GP6, PHRF1, PLEKHA8, CSMD1, GNAO1, PPP1R12B, OR5F1, THBS3, CPNE7, TLCD2, UBC, RYK, HAUS1, TPH1, MIER2, ABCC10, NOVA1, BEND7, GUCY2C, KANK1, PITPNM2, LPAR6, ACOT2, NBAS, DNAH11,
TEX9, CCDC83, WIZ, GRB7, CHST4, GIGYF2, KRT37, PCDHGB1, PGLYRP1, POLR1A, ZNF268, DNAH5, POLR2A, FBXO30, SLC17A2, AP2A1, ITGB3, MUC4, ENPP6, EPS8L1, CBS, ACOX2, PCDHGA11, SLC15A1, LYG1,
OR6C65, KCNE3, GGT6, DMXL2, PIWIL4, DEFA3, ABCB1, XRN1, MTOR, IFT122, ZNF3, MGA, TEX101, RBBP6, ZMAT5, TCP10L2, CCNYL2, THAP6, CHTF18, PGRMC2, C7, CYP4A11, KATNB1, ATP8A1, BIRC2,
TJP1, HLA-B, INPP5J, MAPK13, TBL2, TTN, SLAMF6, EDA, PIR, DKK2, AKAP3, GALNT2, KLHL26, PYGB, PPME1, SLC9B2, ANKZF1, ARFGEF3, PKD1, TTF1, NOD2, RPP40, SH3PXD2A, ZNF23, TRO,
CTSS, HABP4, KLHDC4, NOL6, TBCK, QTMAN, NAV2, CYB5R3, ARHGEF33, MARS2, TUBGCP6, FAM53B, ENTPD1, OR2Y1, EPAS1, CNN1, UNC13B, CLCN1, DOCK3, OR6N1, HR, TMEM200C, MLLT6, NDRG4, CDYL,
CFAP46, NPBWR2, PCNX2, ZFP28, KIF20B, KDM3B, ALDH7A1, KIAA1671, CYP2W1, PCDHB14, STX1B, KRT35, FRMD5, RUVBL2, PKD1L1, FLG, MYPN, ESYT1, RCBTB1, GBF1, BRD8, UBE2D3, SEC16A, KRT25, GDA,
PUF60, AKNAD1, PDLIM2, TSEN34, OR13F1, SUSD4, LGR6, CMYA5, NUP43, TP53TG5, SPOCD1, KRT73, COL14A1, DNAJB6, GJB2, RPL3L, SUN1, SCN1B, PLA2G3, GJC3, GABARAPL1, NINL, PCDHAC1, AKNA, DBF4B,
ZIM2, OTP, FAM117B, ZEB1, EPHX3, KRTAP10-3, BPIFB6, HCK, FRYL, RAB11FIP3, NHSL3, TUFT1, IL17D, FCGBP, OGFR, ERMP1, BAAT, KIAA1191, NEMF, DNAH9, ZNF99, SP9, GRB10, ASPM, LDLRAD3,
PXDNL, ACOT9, ZNF273, PIK3CD, SKIL, DSCAM, USP35, MYO3B, CCDC136, SETD2, VEGFC, MROH2A, GOSR1, DST, ITPR1, CYP4A22, ABHD4, SF3B2, TUSC3, PEAK1, EPHA8, SEC16B, NOX3, DNAH7, WDR91,
TRPM8, UTP18, ELAVL4, TMEM64, HS6ST1, ASB15, RELN, TRPA1, NEK3, UGT2B15, POM121, SENP2, SPAST, GLDC, H2BC17, WDR31, SLC7A6, FOLR3, SLC60A2, PCDHA5, ITGB6, LCE3E, SFI1, HLX, SLC22A2,
ISYNA1, MMP7, MYOM3, GJB4, IGSF21, DPY19L2, OR2L3, DPT

Gene set: MY-M12
cell line derived from -666 (Catalogue of Somatic Mutations In Cancer)
